Organism: Homo sapiens
Source: DisGeNET, all sources
Class: Disease or Syndrome

Score below 0.1, mostly text-mined (59):
- TLR4 (toll like receptor 4)
- CLEC7A (C-type lectin domain containing 7A)
- PTX3 (pentraxin 3)
- CEL (carboxyl ester lipase)
- DECR1 (2,4-dienoyl-CoA reductase 1)
- ETFA (electron transfer flavoprotein subunit alpha)
- IFNG (interferon gamma)
- MUC1 (mucin 1, cell surface associated)
- SCT (secretin)
- SLC27A5 (solute carrier family 27 member 5)
- NOD2 (nucleotide binding oligomerization domain containing 2)
- PARP9 (poly(ADP-ribose) polymerase family member 9)
- ACLY (ATP citrate lyase)
- ANXA1 (annexin A1)
- CD34 (CD34 molecule)
- CRHR1 (corticotropin releasing hormone receptor 1)
- CRHR2 (corticotropin releasing hormone receptor 2)
- CYBB (cytochrome b-245 beta chain)
- CYP2C19 (cytochrome P450 family 2 subfamily C member 19)
- CYP3A4 (cytochrome P450 family 3 subfamily A member 4)
- CYP51A1 (cytochrome P450 family 51 subfamily A member 1)
- KAT2A (lysine acetyltransferase 2A)
- HSP90AA1 (heat shock protein 90 alpha family class A member 1)
- IL1A (interleukin 1 alpha)
- IL1B (interleukin 1 beta)
- CXCL8 (C-X-C motif chemokine ligand 8)
- CXCL10 (C-X-C motif chemokine ligand 10)
- MBL2 (mannose binding lectin 2)
- PLG (plasminogen)
- S100B (S100 calcium binding protein B)
- SFTPD (surfactant protein D)
- SPTA1 (spectrin alpha, erythrocytic 1)
- SYK (spleen associated tyrosine kinase)
- TLR1 (toll like receptor 1)
- TLR2 (toll like receptor 2)
- TLR5 (toll like receptor 5)
- PER2 (period circadian regulator 2)
- MBD2 (methyl-CpG binding domain protein 2)
- ADIPOQ (adiponectin, C1Q and collagen domain containing)
- CARTPT (CART prepropeptide)
- MAEA (macrophage erythroblast attacher, E3 ubiquitin ligase)
- TLR6 (toll like receptor 6)
- NOD1 (nucleotide binding oligomerization domain containing 1)
- CDC37 (cell division cycle 37, HSP90 cochaperone)
- MBL3P (mannose-binding lectin family member 3, pseudogene)
- TLR7 (toll like receptor 7)
- TLR9 (toll like receptor 9)
- FBXO15 (F-box protein 15)
- COPD (Pulmonary disease, chronic obstructive, severe early-onset)
- ERVK-7 (endogenous retrovirus group K member 7)
- ERVK-8 (endogenous retrovirus group K member 8, envelope)
- ERVK-10 (endogenous retrovirus group K member 10)
- ERVK-9 (endogenous retrovirus group K member 9)
- ERVK-21 (endogenous retrovirus group K member 21, envelope)
- ERVK-18 (endogenous retrovirus group K member 18)
- ERVK-25 (endogenous retrovirus group K member 25)
- ERVK-24 (endogenous retrovirus group K member 24)
- LINC02210-CRHR1 (LINC02210-CRHR1 readthrough)
- ERVK-19 (endogenous retrovirus group K member 19, envelope)

Disease: Invasive aspergillosis
UMLS: C0238013
